MTX3
Homo sapiens, Enrichr library BioPlex 2017

Set type: proteins that physically interact with the named protein or belong to its complex
Resource: http://bioplex.hms.harvard.edu/

Genes (20):
APLNR, CD68, CLEC5A, CD244, SLC15A1, SLC20A1, SLC37A3, SLC5A8, SLC22A9, SLC22A6, SLC39A9, TMEM171, MTX2, TNF, PTGIR, SNRNP27, CACNG4, SLC22A16, LAMP2, LPAR6
